Organism: Schizosaccharomyces pombe
Source: PomBase single-locus phenotype annotations

Genes whose perturbation gives this phenotype (24):
- ssl3 (cohesin loading factor Ssl3): ssl3-29 (unknown, Not assayed or wild type, microscopy) PMID:16682348
- mus81 (Holliday junction resolvase subunit Mus81): mus81delta (deletion, microscopy) PMID:40594858
- mug174 (coilin Mug174): mug174-1 (amino_acid_mutation, Not assayed or wild type, microscopy) PMID:42420319
- rqh1 (RecQ type DNA helicase Rqh1): rqh1delta (deletion, microscopy) PMID:40594858
- pim1 (RCC1 family Ran GEF): pim1-F201S (amino_acid_mutation, Not assayed or wild type, microscopy) PMID:17476213; pim1-d1 (unknown, Not assayed or wild type, microscopy) PMID:22540024
- pcf1 (histone H3-H4 chaperone, CAF assembly factor (CAF-1) complex subunit A Pcf1): pcf1delta (deletion, microscopy) PMID:18761674
- cdt2 (WD repeat protein Cdt2): cdt2+ (wild_type, Overexpression, microscopy) PMID:16252005
- fml1 (ATP-dependent 3' to 5' DNA helicase): fml1delta (deletion, microscopy) PMID:40594858
- slm9 (histone H3.3-H4 chaperone, HIR complex WD repeat subunit Hip2): slm9delta (deletion, microscopy) PMID:16428807
- SPOM_SPAC18G6.13 (uncharacterized protein): eas1delta (deletion, microscopy) PMID:42420319
- pfh1 (DNA repair and recombination protein): pfh1-m21 (amino_acid_mutation, Knockdown, microscopy) PMID:30667359
- pat1 (serine/threonine protein kinase Ran1/Pat1): pat1+ (wild_type, Overexpression, microscopy) PMID:8945514
- mrc1 (claspin): mrc1-784-788A (amino_acid_mutation, Not assayed or wild type, Immunolocalization experiment data) PMID:39094566; mrc1-806-811A (amino_acid_mutation, Not assayed or wild type, Immunolocalization experiment data) PMID:39094566
- cdc17 (ATP-dependent DNA replication ligase Cdc17): cdc17-1-175/M20A (amino_acid_deletion_and_mutation, Not assayed or wild type, cell growth assay) PMID:14752051
- man1 (LEM domain-containing protein Man1): man1+ (wild_type, Overexpression, microscopy) PMID:22540024
- mid1 (anillin-related medial ring protein Mid1): mid1-NLS* (amino_acid_mutation, Overexpression, microscopy) PMID:15572668
- cut11 (spindle pole body docking protein Cut11): cut11-6 (amino_acid_mutation, Not assayed or wild type, microscopy) PMID:33109728; cut11-1 (amino_acid_mutation, Not assayed or wild type, microscopy) PMID:33109728; cut11-2 (amino_acid_mutation, Not assayed or wild type, microscopy) PMID:33109728
- imp1 (importin alpha family nuclear import signal receptor adaptor Imp1): imp1delta (deletion, microscopy) PMID:25963819
- acr1 (RNA polymerase I upstream activation factor complex subunit Acr1): acr1-936 (unknown, Not assayed or wild type, microscopy) PMID:18362178
- alp7 (kinetochore-associated protein Alp7): alp7delta (deletion, microscopy) PMID:17476213
- lem2 (LEM domain nuclear inner membrane protein Heh1/Lem2): lem2+ (wild_type, Overexpression, microscopy) PMID:22540024; lem2delta (deletion, microscopy) PMID:22540024
- epe1 (Jmjc domain-containing protein Epe1): epe1delta (deletion, Substance quantification) PMID:28600551
- cyr1 (adenylate cyclase): cyr1delta (deletion, microscopy) PMID:27756188
- rad1 (checkpoint clamp complex protein Rad1): rad1delta (deletion, microscopy) PMID:10648611

Further genes annotated to more specific terms (33):
fep1, moe1, cdc2, hsk1, cmk1, yip11, saf5, rgf1, sla1, cut8, ptc4, cbf12, sty1, cut15, cpc2, dcr1, hsp104, pmt3, klp9, top2, rad21, ump1, bqt4, pcr1, int6,
dsk1, crm1, dsh1, swi3, alm1, ago1, cds1, ccq1

Phenotype: decreased protein localization to nucleus during vegetative growth
A cell phenotype observed in the vegetative growth phase of the life cycle in which the localization of a protein to the nucleus is decreased.
Identifier: FYPO:0001514
Synonyms: decreased protein localisation to nucleus during vegetative growth; reduced protein localization to nucleus during vegetative growth
Parent terms: is a abnormal protein localization to nucleus during vegetative growth; is a decreased protein localization to nucleus
Child terms with annotated genes: decreased protein localization to nuclear periphery (6); decreased protein localization to nucleus, with protein mislocalized to cytoplasm (23); decreased protein localization to nucleus during cellular response to hydrogen peroxide (2); decreased protein localization to nucleus during cellular response to calcium ion (1); decreased protein localization to nucleus during cellular response to hydroxyurea (3); decreased protein localization to nucleus during mitosis (2); decreased protein localization to nucleus during mitotic interphase (3); decreased protein localization to nucleus during cellular response to osmotic stress (1)
